Organism: Schizosaccharomyces pombe
Source: Gene Ontology annotations
Aspect: biological process
Evidence codes: IBA biological aspect of ancestor; IEA electronic annotation; ISO sequence orthology

Genes annotated directly (3):
- ltc1 (sterol transfer protein Ltc1): involved in, IBA
- arv1 (Arv1-like family protein Arv1): involved in, IEA
- npc2 (phosphatidylglycerol/phosphatidylinositol transfer protein): involved in, IEA; ISO

GO term: intracellular sterol transport
The directed movement of sterols within cells.
Identifier: GO:0032366
Parent terms: is a sterol transport; is a intracellular lipid transport
